Organism: Rattus norvegicus
Source: Rat Genome Database disease ontology annotations
Evidence codes: IDA direct assay; IEP expression pattern; ISO sequence orthology

Genes annotated directly (3):
- F7 (coagulation factor VII): IEP PMID:15204765
- Hsf1 (heat shock transcription factor 1): treatment, IDA PMID:23499678
- Mbl2 (mannose binding lectin 2): ISO PMID:19411612

Disease: Smoke Inhalation Injury
Pulmonary injury following the breathing in of toxic smoke from burning materials such as plastics, synthetics, building materials, etc. This injury is the most frequent cause of death in burn patients.
Identifier: DOID:9004562
Synonyms: Smoke Inhalation Injuries
Parent terms: is a Inhalation Burns
